Gene list: clear cell sarcoma
Species: Homo sapiens
Database: Harmonizome dataset DISEASES Text-mining Gene-Disease Association Evidence Scores
Description: A sarcoma that is characterized by solid nests and fascicles of tumor cells with clear cytoplasm and prominent nucleoli. It presents as a slow growing mass that especially affects tendons and aponeuroses and it is deeply situated. (Human Disease Ontology, DOID_4233)
Set type: disease
Association: gene-disease associations from automated text-mining of biomedical literature
Measurement: association by text-mining

Genes (94):
- ATF1 (activating transcription factor 1)
- EWSR1 (EWS RNA binding protein 1)
- MITF (melanocyte inducing transcription factor)
- MLANA (melan-A)
- CREB1 (cAMP responsive element binding protein 1)
- LATS1 (large tumor suppressor kinase 1)
- DRC2 (dynein regulatory complex subunit 2)
- FLI1 (Fli-1 proto-oncogene, ETS transcription factor)
- FUS (FUS DNA/RNA binding protein)
- STK3 (serine/threonine kinase 3)
- WT1 (WT1 transcription factor)
- PPP1R1A (protein phosphatase 1 regulatory inhibitor subunit 1A)
- STK26 (serine/threonine kinase 26)
- TFE3 (transcription factor binding to IGHM enhancer 3)
- ENO2 (enolase 2)
- F8A2 (coagulation factor VIII associated 2)
- F8A1 (coagulation factor VIII associated 1)
- KCTD12 (potassium channel tetramerization domain containing 12)
- CLEC18C (C-type lectin domain family 18 member C)
- FOXD2 (forkhead box D2)
- CLEC18A (C-type lectin domain family 18 member A)
- SH3RF1 (SH3 domain containing ring finger 1)
- SOX10 (SRY-box transcription factor 10)
- ARNT2 (aryl hydrocarbon receptor nuclear translocator 2)
- TYR (tyrosinase)
- CD34 (CD34 molecule)
- ETV1 (ETS variant transcription factor 1)
- SYP (synaptophysin)
- ERBB3 (erb-b2 receptor tyrosine kinase 3)
- IGF2 (insulin like growth factor 2)
- SS18 (SS18 subunit of BAF chromatin remodeling complex)
- AGO2 (argonaute RISC catalytic component 2)
- B3GAT1 (beta-1,3-glucuronyltransferase 1)
- SRPRA (SRP receptor subunit alpha)
- ANO1 (anoctamin 1)
- RREB1 (ras responsive element binding protein 1)
- COLQ (collagen like tail subunit of asymmetric acetylcholinesterase)
- CD53 (CD53 molecule)
- PMEL (premelanosome protein)
- CLEC11A (C-type lectin domain containing 11A)
- BHLHE40 (basic helix-loop-helix family member e40)
- PDGFRA (platelet derived growth factor receptor alpha)
- TP53 (tumor protein p53)
- ZNF410 (zinc finger protein 410)
- FZD2 (frizzled class receptor 2)
- MB (myoglobin)
- CITED1 (Cbp/p300 interacting transactivator with ED-rich tail 1)
- TRIM25 (tripartite motif containing 25)
- MET (MET proto-oncogene, receptor tyrosine kinase)
- SMARCB1 (SWI/SNF related BAF chromatin remodeling complex subunit B1)
- NEK2 (NIMA related kinase 2)
- BAGE2 (BAGE family member 2 (pseudogene))
- NCAM1 (neural cell adhesion molecule 1)
- CD99 (CD99 molecule (Xg blood group))
- WNT11 (Wnt family member 11)
- REST (RE1 silencing transcription factor)
- MDM2 (MDM2 proto-oncogene)
- CD9 (CD9 molecule)
- YWHAE (tyrosine 3-monooxygenase/tryptophan 5-monooxygenase activation protein epsilon)
- S100A11 (S100 calcium binding protein A11)
- POU5F1B (POU class 5 homeobox 1B)
- NRG1 (neuregulin 1)
- CAMK2B (calcium/calmodulin dependent protein kinase II beta)
- UPK3A (uroplakin 3A)
- FGF9 (fibroblast growth factor 9)
- MCF2 (MCF.2 cell line derived transforming sequence)
- ERG (ETS transcription factor ERG)
- ADGRV1 (adhesion G protein-coupled receptor V1)
- CTNS (cystinosin, lysosomal cystine transporter)
- NEFL (neurofilament light chain)
- IFNA2 (interferon alpha 2)
- HTN3 (histatin 3)
- CD24 (CD24 molecule)
- KRT8 (keratin 8)
- NR4A1 (nuclear receptor subfamily 4 group A member 1)
- PRAME (PRAME nuclear receptor transcriptional regulator)
- POU5F1 (POU class 5 homeobox 1)
- ZKSCAN7 (zinc finger with KRAB and SCAN domains 7)
- HES5 (hes family bHLH transcription factor 5)
- PRIMA1 (proline rich membrane anchor 1)
- PTPRC (protein tyrosine phosphatase receptor type C)
- CDR2 (cerebellar degeneration related protein 2)
- SNRPN (small nuclear ribonucleoprotein polypeptide N)
- FBXO17 (F-box protein 17)
- HMOX2 (heme oxygenase 2)
- CDR1 (cerebellar degeneration related 1)
- TPM3 (tropomyosin 3)
- NES (nestin)
- FDPS (farnesyl diphosphate synthase)
- ETV4 (ETS variant transcription factor 4)
- MSH3 (mutS homolog 3)
- FGFR1 (fibroblast growth factor receptor 1)
- TYRP1 (tyrosinase related protein 1)
- MSH6 (mutS homolog 6)
